Organism: Homo sapiens
Source: DISEASES (Jensen lab), knowledge channel; confidence from 1 to 5

Genes annotated directly (12):
- APOA1 (apolipoprotein A1): confidence 4, AmyCo; UniProtKB-KW | confidence 5, MedlinePlus
- APOC3 (apolipoprotein C3): confidence 4, AmyCo | confidence 5, MedlinePlus
- APP (amyloid beta precursor protein): confidence 4, AmyCo; UniProtKB-KW | confidence 5, MedlinePlus
- CST3 (cystatin C): confidence 4, AmyCo; UniProtKB-KW | confidence 5, MedlinePlus
- GSN (gelsolin): confidence 4, AmyCo; UniProtKB-KW | confidence 5, MedlinePlus
- INS (insulin): confidence 4, AmyCo; UniProtKB-KW | confidence 5, MedlinePlus
- ITM2B (integral membrane protein 2B): confidence 4, AmyCo; UniProtKB-KW | confidence 5, MedlinePlus
- PRNP (prion protein (Kanno blood group)): confidence 4, AmyCo; UniProtKB-KW | confidence 5, MedlinePlus
- SAA1 (serum amyloid A1): confidence 3, AmyCo | confidence 4, AmyCo; UniProtKB-KW
- SAA2 (serum amyloid A2): confidence 3, AmyCo | confidence 4, AmyCo; UniProtKB-KW
- SERPINA1 (serpin family A member 1): confidence 4, AmyCo | confidence 5, MedlinePlus
- TTR (transthyretin): confidence 4, AmyCo; UniProtKB-KW | confidence 5, MedlinePlus

Genes annotated directly: confidence 4, UniProtKB-KW (209):
ABCA7, ADAM10, ADCY3, ADIPOQ, ADRB3, AFF4, AGPAT2, AGRP, AKT2, ALDOA, ALG1, ALG11, ALG13, ALG2, ALG3, ALG6, ALG8, ALG9, ALG9-2, ALMS1, ANGPTL8, ARL6, ARSK, ASIP, ATP13A2,
ATP6AP1, ATP6AP2, B3GLCT, B4GALT1, BBIP1, BBS1, BBS10, BBS12, BBS2, BBS4, BBS5, BBS7, BBS9, BCAR1, BSCL2, CAD, CAMLG, CAPN10, CARTPT, CAV1, CAVIN1, CCDC28B, CD38, CELA2A, CEP19,
CEP290, CFAP418, CISD2, CLCN6, CLEC16A, CLPS, CNR1, COG1, COG2, COG3, COG4, COG6, COG7, COG8, CPE, CTSF, DBN1, DCAF17, DDOST, DHRSX, DMXL2, DNAJC3, DPAGT1, DPM1, DPM2,
DPM3, DUT, DYRK1B, EDEM3, EIF2AK3, EIF2S3, ENO3, ENPP2, EPM2A, FCSK, FTO, FUT8, GALNS, GALNT2, GCGR, GCH1, GET4, GLIS3, GNAS, GPNMB, GSK3A, GSK3B, GYG1, GYS1, GYS2,
H0YJ60_HUMAN, HDAC8, HYAL1, IER3IP1, IFIH1, IFT172, IFT27, IFT74, INPP5E, INPPL1, INSR, KCTD7, KIDINS220, KIF7, LAS1L, LDHA, LEP, LEPR, LIPE, LZTFL1, MAFA, MAGEL2, MAGT1, MANF, MAPK8IP1,
MC4R, MCF2L2, MEFV, MGAT2, MIA3, MKKS, MKS1, MPDU1, MPI, MRAP2, MRPL39, NLRP3, NR0B2, NTRK2, NUS1, PCSK1, PCYT1A, PGAM2, PGM1, PHKA1, PHKA2, PHKB, PHKG2, PLAGL1, POMC,
PPARG, PPP1R15B, PPP1R3A, PPP5C, PRKAG2, PSEN1, PSEN2, PTF1A, PTPRN, PTPRN2, PTS, QDPR, RETN, RFT1, RFX6, SDCCAG8, SH2B3, SLC16A11, SLC16A13, SLC19A2, SLC2A4, SLC30A8, SLC35A1, SLC35C1, SLC39A8,
SLC6A14, SORL1, SRD5A3, SSR4, STAT3, STT3A, STT3B, STX5, SUGCT, TACSTD2, TBC1D4, TGFBI, TM2D3, TMEM165, TMEM67, TNFRSF1A, TPP1, TREM2, TRIM32, TRMT10A, TTC21B, TTC8, TUB, UCP1, UCP3,
UNC5C, VMA12, VMA22, VPS13B, VPS33A, WDPCP, WFS1, YIPF5, ZFP57

Genes annotated directly: confidence 5, MedlinePlus | confidence 4, UniProtKB-KW (119):
ABCC8, AGL, ALG12, APPL1, ARSA, ARSB, BCKDHA, BCKDHB, BLK, CCR5, CDKAL1, CEL, CLN3, CLN5, CLN6, CLN8, COG5, COX10, COX15, COXFA4, CTLA4, CTSD, DBT, DNAJC5, DOLK,
ENPP1, ETFA, ETFB, ETFDH, FOXP3, G6PC1, GAA, GBA1, GBE1, GCDH, GCK, GLB1, GM2A, GNPTAB, GNPTG, GNS, GRN, GUSB, HEXA, HEXB, HGSNAT, HNF1A, HNF1B, HNF4A, IDS,
IDUA, IL2RA, IL31RA, IRS1, KCNJ11, KCNQ1, KLF11, LAMP2, LDLRAP1, LPL, LRPPRC, MCOLN1, MFSD8, MT-ATP6, MT-ND1, MT-ND2, MT-ND3, MT-ND5, MT-ND6, NAGLU, NARS2, NDUFAF5, NDUFS7, NDUFV1, NEUROD1,
NPC1, NPC2, OSMR, PAH, PAX4, PDHA1, PDX1, PEX1, PEX10, PEX11B, PEX12, PEX13, PEX14, PEX16, PEX19, PEX2, PEX26, PEX3, PEX5, PEX6, PEX7, PFKM, PHYH, PMM2, PNPLA3,
POLG, PPT1, PSAP, PTPN22, PYGL, PYGM, SCO2, SDHA, SGSH, SLC35A2, SLC37A4, SLC3A1, SLC7A9, SMPD1, SUMF1, SUMO4, SURF1, TACO1, TCF7L2

Genes annotated directly: confidence 5, MedlinePlus (312):
AASS, ABAT, ABCA1, ABCB1, ABCC2, ABHD5, ACAD9, ACADM, ACADS, ACADVL, ACAT1, ACOX1, ACSF3, AGA, AGXT, AHCY, AIFM1, AKR1D1, ALAD, ALAS2, ALDH4A1, ALDH5A1, ALDOB, AMACR, AMPD1,
AMT, ANGPTL3, APOB, APRT, ARG1, ASAH1, ASL, ASS1, ATP7A, ATP7B, AUH, BCS1L, BOLA3, BTD, CACNA1S, CALU, CASR, CAT, CAV3, CBS, CLCN5, CLPB, COA3, COA5, COA6,
COA7, COA8, COQ2, COQ4, COQ6, COQ7, COQ8A, COQ8B, COQ9, COX14, COX20, COX5A, COX6B1, COX8A, CP, CPOX, CPS1, CPT1A, CPT2, CTNS, CTSA, CYC1, CYP27A1, CYP2A6, CYP2C9,
CYP4F2, D2HGDH, DBH, DCXR, DDC, DGUOK, DHCR7, DLAT, DLD, DMP1, DNAJC19, DPYD, DPYS, EARS2, ECHS1, ECM1, ELAC2, ETHE1, F9, FAH, FARS2, FASTKD2, FBXL4, FECH, FGF23,
FH, FMO3, FOLR1, FOXRED1, FTCD, FUCA1, G6PD, GALC, GALE, GALK1, GALNT3, GALT, GAMT, GATM, GCKR, GFM1, GFM2, GGCX, GLA, GLDC, GLUD1, GNA11, GNE, GNMT, GPHN,
GRHPR, GSS, GTPBP3, HADH, HADHA, HADHB, HAL, HAMP, HFE, HGD, HIBCH, HJV, HLA-DQA1, HLA-DQB1, HLA-DRB1, HLCS, HMBS, HOGA1, HPD, HPRT1, HSD17B4, HSD3B7, IARS2, IDH2, IGF2BP2,
IL6, ITPR3, IVD, KL, L2HGDH, LBR, LCAT, LCT, LDLR, LIAS, LIPA, LIPT1, LYRM7, MAN2B1, MANBA, MAOA, MAT1A, MBOAT7, MCCC1, MCCC2, MCEE, MCM6, MMAA, MMAB, MMADHC,
MMUT, MOCOS, MOCS1, MOCS2, MPV17, MT-CO1, MT-CO2, MT-CO3, MT-CYB, MT-ND4, MT-ND4L, MT-TI, MT-TK, MT-TL1, MT-TV, MT-TW, MTFMT, MTHFR, MTNR1B, MTR, MTRR, MTTP, MVK, NAGA, NAGS,
NDUFA1, NDUFA10, NDUFA11, NDUFA12, NDUFA13, NDUFA2, NDUFA9, NDUFAF1, NDUFAF2, NDUFAF3, NDUFAF4, NDUFAF6, NDUFB10, NDUFB11, NDUFB3, NDUFB9, NDUFS1, NDUFS2, NDUFS3, NDUFS4, NDUFS6, NDUFS8, NDUFV2, NEU1, NFU1,
NGLY1, NQO1, NUBPL, OAS1, OPA3, OTC, PC, PCCA, PCCB, PCSK9, PDHB, PDHX, PDP1, PDSS1, PDSS2, PEPD, PET100, PET117, PGK1, PHEX, PHGDH, PNPLA6, PNPO, PNPT1, POR,
PPA2, PPM1K, PPOX, PRODH, PRPS1, RNF216, RRM2B, SAR1B, SCN4A, SCO1, SDHAF1, SERAC1, SI, SLC16A1, SLC19A3, SLC22A5, SLC25A1, SLC25A13, SLC25A15, SLC25A19, SLC25A20, SLC30A10, SLC34A3, SLC39A14, SLC40A1,
SLC46A1, SLC6A19, SLC6A8, SLC7A7, SUCLA2, SUCLG1, SUOX, TAFAZZIN, TAT, TCN2, TFR2, TIMM8A, TIMMDC1, TK2, TM6SF2, TMEM126B, TPI1, TPK1, TPMT, TRIB1, TRMU, TRPM6, TSFM, TTC19, TTPA,
TWNK, TYMP, UCP2, UGT1A1, UQCC2, UQCRB, UQCRC2, UQCRQ, UROD, UROS, VKORC1, XDH

Genes annotated directly: confidence 4, AmyCo (35):
NPPA, FN1, HBB, LAMA1, SERPINA3, SDC3, APCS, A2M, HBZ, C9, KRT14, LECT2, EEF1A1, AZGP1, LGALS7, SEMG1, KRT1, ACTA2, ODAM, DCD, IAPP, KRT5, LACRT, ACTB, APOA2,
SDC1, C3, GPC1, CLU, AGRN, SDC2, HSPG2, MFGE8, ACTG1, ALB

Genes annotated directly: confidence 4, AmyCo; UniProtKB-KW (6):
- FGA (fibrinogen alpha chain)
- APOC2 (apolipoprotein C2)
- APOE (apolipoprotein E)
- APOA4 (apolipoprotein A4)
- LYZ (lysozyme)
- B2M (beta-2-microglobulin)

Term: ICD10:E90
